Phenotype: response to food variant
Species: Caenorhabditis elegans
Database: WormBase phenotype annotations
Description: Any variation in the state or activity of a cell or an organism (in terms of movement, secretion, enzyme production, gene expression, etc.) in response to a food stimulus, compared to control.
Identifier: WBPhenotype:0001072
Parent terms: is a chemical response variant
Child terms with annotated genes: egg laying response to food variant (8); food suppressed pumping variant (1); food dependent growth variant (2); glucose intolerant (2); dietary saturated fatty acid intolerant (2)

Genes whose perturbation gives this phenotype (14):
- cbp-1 (Protein cbp-1): (RNAi) WBPaper00053285
- ceh-100 (Homeobox domain-containing protein): (allele) WB:WBVar00250755
- che-2 (WD_REPEATS_REGION domain-containing protein): (allele) WBPaper00035327
- daf-2 (Insulin-like receptor subunit beta;Protein kinase domain-containing protein;receptor protein-tyrosine kinase): (allele) WBPaper00035327
- daf-7 (Dauer larva development regulatory growth factor daf-7): (allele) WBPaper00035327
- dhs-28 (Ketoreductase domain-containing protein): (allele) WBPaper00035972
- F35C11.2 (Tyrosine-protein phosphatase domain-containing protein): (allele) WB:WBVar00251064
- glr-1 (Glutamate receptor 1): (allele) WBPaper00041718
- lgc-40 (Ligand-Gated ion Channel): (allele) WB:WBVar00252070
- nhr-40 (Nuclear hormone receptor family member nhr-40): (allele) WBPaper00032009
- nhr-45 (Nuclear Hormone Receptor family): (allele) WBPaper00036254
- nlp-24 (Neuropeptide-Like Protein): (allele) WB:WBVar00251045
- nlp-5 (Neuropeptide-Like Protein): (allele) WB:WBVar00251064
- npr-9 (Galanin-like G-protein coupled receptor npr-9): (allele) WB:WBVar00250629

Further genes annotated to more specific terms (13):
21ur-15583, acy-4, egl-4, flp-1, gon-14, iglr-2, mctp-1, nsy-1, paqr-2, sek-1, T01C2.3, tir-1, unc-29
